Organism: Homo sapiens
Source: CellMarker 2.0
Tissue: Undefined
Condition: normal

Marker genes (6):
- CCR7 (C-C motif chemokine receptor 7): review (PMID 33782027)
- CD58 (CD58 molecule): review (PMID 33782027)
- CD45RA: review (PMID 33782027)
- ITGAL (integrin subunit alpha L): review (PMID 33782027)
- IL-2Rβ: review (PMID 33782027)
- FAS (Fas cell surface death receptor): reported as CD95; review (PMID 33782027)

Cell type: T memory stem cell, Undefined
Papers: Memory T-Cell Heterogeneity and Terminology. Cold Spring Harbor perspectives in biology 2021 (PMID 33782027)
